CLMN (Homo sapiens): relations recorded in curated interaction databases

CLMN interacts with ACTB (BioGRID) [PMID 34079125]; ACTR3 (BioGRID) [PMID 34079125]; ADCY9 (BioGRID) [PMID 33961781]; ANXA9 (BioGRID) [PMID 33961781]; AP2M1 (BioGRID) [PMID 33961781]; ATP2A1 (BioGRID) [PMID 34079125]; CANX (IntAct/BioGRID) [PMID 29568061]; CDH1 (BioGRID) [PMID 25468996]; CFTR (IntAct) [PMID 36012204]; CKAP4 (BioGRID) [PMID 34079125]; COPB2 (BioGRID) [PMID 35271311]; CTNNA1 (BioGRID) [PMID 34079125, 37381005]; CTNNB1 (BioGRID) [PMID 34079125, 35271311]; DERL1 (BioGRID) [PMID 34079125]; DNAJC1 (BioGRID) [PMID 33957083]; DYNLT2B (IntAct/BioGRID) [PMID 28514442, 33961781]; EMD (BioGRID) [PMID 34079125]; ESR2 (BioGRID) [PMID 29509190]; FHL1 (IntAct/BioGRID) [PMID 23414517]; FPR1 (BioGRID) [PMID 33961781]; GOLGA1 (BioGRID) [PMID 34079125]; GPR182 (BioGRID) [PMID 33961781]; HNRNPL (BioGRID) [PMID 28611215]; HSCB (IntAct/BioGRID) [PMID 28380382]; HSD17B11 (BioGRID) [PMID 34079125].
CLMN interacts with LNPK (BioGRID) [PMID 34079125]; LRRC59 (BioGRID) [PMID 34079125]; MTDH (BioGRID) [PMID 22199357]; NAA40 (BioGRID) [PMID 33916271]; NUP155 (BioGRID) [PMID 34079125]; PPL (BioGRID) [PMID 33961781]; PPP1CC (BioGRID) [PMID 23080069]; PRNP (BioGRID) [PMID 36543142]; PTPN1 (BioGRID) [PMID 32877691]; RAB5A (BioGRID) [PMID 34079125]; RAB9A (BioGRID) [PMID 34079125]; REEP5 (BioGRID) [PMID 34079125]; RHBDD1 (BioGRID) [PMID 31177093]; RTN4 (BioGRID) [PMID 35271311]; SEC61B (BioGRID) [PMID 32788342, 34079125]; SEC62 (BioGRID) [PMID 32788342, 34079125]; SFN (IntAct/BioGRID) [PMID 36931259]; SSR1 (BioGRID) [PMID 34079125]; STIM1 (BioGRID) [PMID 34079125]; STX4 (BioGRID) [PMID 34079125]; SYNE3 (BioGRID) [PMID 34079125]; SYVN1 (BioGRID) [PMID 31056421]; TAOK2 (BioGRID) [PMID 33961781]; TMPO (BioGRID) [PMID 34079125]; TMT1A (BioGRID) [PMID 34079125].
CLMN interacts with TRIM67 (BioGRID) [PMID 36215168]; UBB (BioGRID) [PMID 35271311]; UBL4B (BioGRID) [PMID 33961781]; UQCC1 (BioGRID) [PMID 33961781]; UQCC4 (BioGRID) [PMID 33961781]; VCL (BioGRID) [PMID 34079125]; VIRMA (BioGRID) [PMID 29507755]; WDR36 (BioGRID) [PMID 33961781]; YWHAG (IntAct/BioGRID) [PMID 36931259]; YWHAH (IntAct/BioGRID) [PMID 36931259]; ZYX (BioGRID) [PMID 34079125].